RNF217
Homo sapiens, miEAA, NPInter mature

microRNAs (19):
hsa-miR-1256, hsa-miR-143-3p, hsa-miR-19b-1-5p, hsa-miR-200c-3p, hsa-miR-30c-1-3p, hsa-miR-30c-2-3p, hsa-miR-3153, hsa-miR-3162-5p, hsa-miR-3192-5p, hsa-miR-34b-3p, hsa-miR-4289, hsa-miR-4326, hsa-miR-488-3p, hsa-miR-493-3p, hsa-miR-495-3p, hsa-miR-5688, hsa-miR-663b, hsa-miR-758-3p, hsa-miR-767-3p
